# glucuronosyl-N-acetylgalactosaminyl-proteoglycan 4-beta-N-acetylgalactosaminyltransferase activity

Organism: Sus scrofa
Source: Gene Ontology annotations
Aspect: molecular function
Evidence codes: IBA biological aspect of ancestor; IEA electronic annotation

Catalysis of the reaction: D-glucuronyl-N-acetyl-1,3-beta-D-galactosaminylproteoglycan + UDP-N-acetylgalactosamine = N-acetyl-D-galactosaminyl-1,4-beta-D-glucuronyl-N-acetyl-1,3-beta-D-galactosaminylproteoglycan + UDP.

Genes annotated directly (1):
- LOC100517735: enables, IBA

Genes annotated directly: enables, IBA; IEA (4):
- CHSY3 (chondroitin sulfate synthase 3)
- CSGALNACT2 (chondroitin sulfate N-acetylgalactosaminyltransferase 2)
- CSGALNACT1 (chondroitin sulfate N-acetylgalactosaminyltransferase 1)
- CHSY1 (chondroitin sulfate synthase 1)

Shown not to apply (2):
- CHPF2 (chondroitin polymerizing factor 2): enables, IBA
- CHPF (chondroitin polymerizing factor): enables, IBA

Identifier: GO:0047238
Synonyms: glucuronyl-N-acetylgalactosaminylproteoglycan 4-beta-N-acetylgalactosaminyltransferase activity; glucuronyl-N-acetylgalactosaminylproteoglycan beta-1,4-N-acetylgalactosaminyltransferase activity; N-acetylgalactosaminyltransferase II activity
Parent terms: is a acetylgalactosaminyltransferase activity
